Organism: Xenopus tropicalis
Source: Gene Ontology annotations
Aspect: molecular function
Evidence codes: IBA biological aspect of ancestor; IEA electronic annotation

Genes annotated directly (3):
- gper1: enables, IBA
- esr1: enables, IEA
- esr2: enables, IEA

GO term: nuclear estrogen receptor activity
A nuclear receptor activity regulated by estrogen binding and modulating the transcription of specific gene sets transcribed by RNA polymerase II.
Identifier: GO:0030284
Parent terms: is a nuclear steroid receptor activity
